Gene set: NOP2
Species: Saccharomyces cerevisiae
Database: YeastEnrichr library PPI Hubs BioGRID 2018
Set type: interaction partners of the named gene

Genes (111):
BCK1, BEM2, BMS1, BMT6, BRE5, BRX1, BUL2, CIC1, CKA1, CKB1, COX6, CRM1, DBP10, DBP7, DHH1, DNL4, DRS1, DSN1, ERB1, FET4, FPR4, GAR1, GIS2, GLC7, HAS1,
HER1, HRK1, IRC20, KAR2, LAS1, LOC1, MAK11, MAK21, MAK5, MMS22, MRT4, MUS81, MYO1, NBP1, NIP100, NIP7, NMD3, NOC2, NOC3, NOC4, NOG1, NOG2, NOP1, NOP13, NOP15,
NOP4, NOP53, NOP56, NOP58, NOP6, NOP7, NSA1, NSA2, NUG1, PAT1, PHO84, PUF2, PUF3, PUF6, RDN25-1, RIX1, RLP24, RLP7, RPA135, RPC82, RPF1, RPF2, RPL11A, RPL11B, RPL13B,
RPL25, RPL27A, RPL2A, RPL3, RPL33A, RPL36B, RPL4B, RPL5, RPL7B, RPL8B, RQC2, RRP1, RRP17, RRP5, RRS1, SAM50, SAS10, SBP1, SFA1, SPB4, SPO21, SPT5, SSF1, TAF1, TIF6,
TOM1, TRM112, UBC9, UBP3, ULP2, ULS1, URB1, UTP22, VAM6, YRA1, YTM1
